Kinase: TXK (TXK tyrosine kinase)
Species: Homo sapiens
Database: KEA3, Cheng.PPI library
Content: binding partners compiled by Cheng and colleagues

Interacting proteins (9):
LCP2, ERBB2, ERBB3, FYN, SH2D2A, YTHDC1, CTLA4, CCR5, SRC
